Phenotype: Skeletal dysplasia
Species: Homo sapiens
Database: Human Phenotype Ontology gene annotations
Description: A general term describing features characterized by abnormal development of bones and connective tissues.
Identifier: HP:0002652
Parent terms: is a Abnormal skeletal morphology
Child terms with annotated genes: Spondyloepimetaphyseal dysplasia (17); Multiple epiphyseal dysplasia (10); Spondyloepiphyseal dysplasia (18); Epiphyseal dysplasia (31); Spondylometaphyseal dysplasia (9); Lethal skeletal dysplasia (10); Multiple skeletal anomalies (4); Diaphyseal dysplasia (5); Metaphyseal dysplasia (36)

Genes with this phenotype in their diseases (110):
- ABCC9 (ATP binding cassette subfamily C member 9): Cantú syndrome (ORPHA:1517, frequent)
- ACTB (actin beta): Baraitser-Winter cerebrofrontofacial syndrome (ORPHA:2995, very frequent)
- ACTG1 (actin gamma 1): Baraitser-Winter cerebrofrontofacial syndrome (ORPHA:2995, very frequent)
- AKT1 (AKT serine/threonine kinase 1): Proteus syndrome (ORPHA:744, very frequent)
- ALG6 (ALG6 alpha-1,3-glucosyltransferase): ALG6-CDG (ORPHA:79320, occasional)
- ALG9 (ALG9 alpha-1,2-mannosyltransferase): ALG9-congenital disorder of glycosylation (OMIM:608776, 4/4); Gillessen-Kaesbach-Nishimura syndrome (OMIM:263210); ALG9-CDG (ORPHA:79328, frequent)
- ANKH (ANKH inorganic pyrophosphate transport regulator): Craniometaphyseal dysplasia (ORPHA:1522, frequent)
- ANOS1 (anosmin 1): Kallmann syndrome (ORPHA:478, occasional)
- B4GALT7 (beta-1,4-galactosyltransferase 7): B4GALT7-related spondylodysplastic Ehlers-Danlos syndrome (ORPHA:75496, frequent)
- BMPR1B (bone morphogenetic protein receptor type 1B): Acromesomelic dysplasia, Grebe type (ORPHA:2098, very frequent)
- CCDC141 (coiled-coil domain containing 141): Kallmann syndrome (ORPHA:478, occasional)
- CDH3 (cadherin 3): Hypotrichosis with juvenile macular degeneration (ORPHA:1573, occasional)
- CEP120 (centrosomal protein 120): Jeune syndrome (ORPHA:474, very frequent)
- CHD7 (chromodomain helicase DNA binding protein 7): Kallmann syndrome (ORPHA:478, occasional)
- COL2A1 (collagen type II alpha 1 chain): Stickler syndrome type 1 (ORPHA:90653, very frequent); Platyspondylic dysplasia, Torrance type (ORPHA:85166, very frequent); Achondrogenesis type 2 (ORPHA:93296, frequent)
- COL3A1 (collagen type III alpha 1 chain): Acrogeria (ORPHA:2500, occasional)
- CRTAP (cartilage associated protein): Cole-Carpenter syndrome (ORPHA:2050, very frequent)
- CTSA (cathepsin A): Galactosialidosis (ORPHA:351, very frequent)
- DCC (DCC netrin 1 receptor): Kallmann syndrome (ORPHA:478, occasional)
- DCHS1 (dachsous cadherin-related 1): van Maldergem syndrome 1 (OMIM:601390)
- DMP1 (dentin matrix acidic phosphoprotein 1): Autosomal recessive hypophosphatemic rickets (ORPHA:289176, very frequent)
- DMRT2 (doublesex and mab-3 related transcription factor 2): spondylocostal dysostosis 7 (OMIM:621523, 1/1)
- DUSP6 (dual specificity phosphatase 6): Kallmann syndrome (ORPHA:478, occasional)
- DYM (dymeclin): Dyggve-Melchior-Clausen disease (ORPHA:239, frequent)
- DYNC2H1 (dynein cytoplasmic 2 heavy chain 1): Jeune syndrome (ORPHA:474, very frequent)
- DYNC2I1 (dynein 2 intermediate chain 1): Jeune syndrome (ORPHA:474, very frequent)
- DYNC2I2 (dynein 2 intermediate chain 2): Jeune syndrome (ORPHA:474, very frequent)
- DYNC2LI1 (dynein cytoplasmic 2 light intermediate chain 1): Jeune syndrome (ORPHA:474, very frequent)
- EIF2AK3 (eukaryotic translation initiation factor 2 alpha kinase 3): Wolcott-Rallison syndrome (ORPHA:1667, very frequent)
- EMX2 (empty spiracles homeobox 2): Kallmann syndrome (ORPHA:478, occasional)
- ENPP1 (ectonucleotide pyrophosphatase/phosphodiesterase 1): Autosomal recessive hypophosphatemic rickets (ORPHA:289176, very frequent)
- EPCAM (epithelial cell adhesion molecule): Congenital tufting enteropathy (ORPHA:92050, very rare)
- FAT4 (FAT atypical cadherin 4): van Maldergem syndrome 2 (OMIM:615546)
- FEZF1 (FEZ family zinc finger 1): Kallmann syndrome (ORPHA:478, occasional)
- FGF17 (fibroblast growth factor 17): Kallmann syndrome (ORPHA:478, occasional)
- FGF8 (fibroblast growth factor 8): Kallmann syndrome (ORPHA:478, occasional)
- FGFR1 (fibroblast growth factor receptor 1): Encephalocraniocutaneous lipomatosis (ORPHA:2396, occasional); Kallmann syndrome (ORPHA:478, occasional)
- FGFR3 (fibroblast growth factor receptor 3): Thanatophoric dysplasia type 2 (ORPHA:93274, very frequent); Hypochondroplasia (ORPHA:429, very frequent); Thanatophoric dysplasia type 1 (ORPHA:1860, very frequent)
- FLNA (filamin A): Otopalatodigital syndrome type 1 (ORPHA:90650, very frequent); Otopalatodigital syndrome type 2 (ORPHA:90652, very frequent); Frontometaphyseal dysplasia (ORPHA:1826, very frequent)
- FLRT3 (fibronectin leucine rich transmembrane protein 3): Kallmann syndrome (ORPHA:478, occasional)
- GDF5 (growth differentiation factor 5): Acromesomelic dysplasia, Grebe type (ORPHA:2098, very frequent)
- GJA1 (gap junction protein alpha 1): Craniometaphyseal dysplasia (ORPHA:1522, frequent)
- GLB1 (galactosidase beta 1): GM1 gangliosidosis type 1 (ORPHA:79255, frequent)
- GLI3 (GLI family zinc finger 3): Pallister-Hall syndrome (ORPHA:672, frequent)
- GNAS (GNAS complex locus): Mazabraud syndrome (ORPHA:57782, occasional)
- HESX1 (HESX homeobox 1): Kallmann syndrome (ORPHA:478, occasional)
- HS6ST1 (heparan sulfate 6-O-sulfotransferase 1): Kallmann syndrome (ORPHA:478, occasional)
- HSPG2 (heparan sulfate proteoglycan 2): Schwartz-Jampel syndrome (ORPHA:800, very frequent)
- IARS2 (isoleucyl-tRNA synthetase 2, mitochondrial): Cataract-growth hormone deficiency-sensory neuropathy-sensorineural hearing loss-skeletal dysplasia syndrome (ORPHA:436174, very frequent)
- IDUA (alpha-L-iduronidase): Hurler syndrome (ORPHA:93473, very frequent); Hurler-Scheie syndrome (ORPHA:93476, very frequent)
- IFT140 (intraflagellar transport 140): Jeune syndrome (ORPHA:474, very frequent)
- IFT172 (intraflagellar transport 172): Jeune syndrome (ORPHA:474, very frequent)
- IFT80 (intraflagellar transport 80): Jeune syndrome (ORPHA:474, very frequent)
- IHH (Indian hedgehog signaling molecule): Acrocapitofemoral dysplasia (ORPHA:63446, very frequent)
- IL17RD (interleukin 17 receptor D): Kallmann syndrome (ORPHA:478, occasional)
- KCNJ8 (potassium inwardly rectifying channel subfamily J member 8): Cantú syndrome (ORPHA:1517, frequent)
- KIAA0753 (KIAA0753): Jeune syndrome (ORPHA:474, very frequent)
- KIF22 (kinesin family member 22): Spondyloepimetaphyseal dysplasia with joint laxity, leptodactylic type (ORPHA:93360, very frequent)
- KRAS (KRas proto-oncogene, GTPase): Encephalocraniocutaneous lipomatosis (ORPHA:2396, occasional)
- LIFR (LIF receptor subunit alpha): Stüve-Wiedemann syndrome (ORPHA:3206, very frequent)
- MAP3K7 (mitogen-activated protein kinase kinase kinase 7): Frontometaphyseal dysplasia (ORPHA:1826, very frequent)
- NDNF (neuron derived neurotrophic factor): Kallmann syndrome (ORPHA:478, occasional)
- NEU1 (neuraminidase 1): Sialidosis type 1 (ORPHA:812, very frequent)
- NLRP3 (NLR family pyrin domain containing 3): CINCA syndrome (ORPHA:1451, frequent)
- NOTCH2 (notch receptor 2): Hajdu-Cheney syndrome (ORPHA:955, very frequent)
- P4HB (prolyl 4-hydroxylase subunit beta): Cole-Carpenter syndrome (ORPHA:2050, very frequent)
- PEX1 (peroxisomal biogenesis factor 1): Zellweger syndrome (ORPHA:912, very frequent)
- PEX10 (peroxisomal biogenesis factor 10): Zellweger syndrome (ORPHA:912, very frequent)
- PEX11B (peroxisomal biogenesis factor 11 beta): Zellweger syndrome (ORPHA:912, very frequent)
- PEX12 (peroxisomal biogenesis factor 12): Zellweger syndrome (ORPHA:912, very frequent)
- PEX13 (peroxisomal biogenesis factor 13): Zellweger syndrome (ORPHA:912, very frequent)
- PEX14 (peroxisomal biogenesis factor 14): Zellweger syndrome (ORPHA:912, very frequent)
- PEX16 (peroxisomal biogenesis factor 16): Zellweger syndrome (ORPHA:912, very frequent)
- PEX19 (peroxisomal biogenesis factor 19): Zellweger syndrome (ORPHA:912, very frequent)
- PEX2 (peroxisomal biogenesis factor 2): Zellweger syndrome (ORPHA:912, very frequent)
- PEX26 (peroxisomal biogenesis factor 26): Zellweger syndrome (ORPHA:912, very frequent)
- PEX3 (peroxisomal biogenesis factor 3): Zellweger syndrome (ORPHA:912, very frequent)
- PEX5 (peroxisomal biogenesis factor 5): Zellweger syndrome (ORPHA:912, very frequent)
- PEX6 (peroxisomal biogenesis factor 6): Zellweger syndrome (ORPHA:912, very frequent)
- PEX7 (peroxisomal biogenesis factor 7): Adult Refsum disease (ORPHA:773, very frequent)
- PHYH (phytanoyl-CoA 2-hydroxylase): Adult Refsum disease (ORPHA:773, very frequent)
- POLR1B (RNA polymerase I subunit B): Treacher-Collins syndrome (ORPHA:861, very frequent)
- POLR1C (RNA polymerase I and III subunit C): Treacher-Collins syndrome (ORPHA:861, very frequent)
- POLR1D (RNA polymerase I and III subunit D): Treacher-Collins syndrome (ORPHA:861, very frequent)
- PROK2 (prokineticin 2): Kallmann syndrome (ORPHA:478, occasional)
- PROKR2 (prokineticin receptor 2): Kallmann syndrome (ORPHA:478, occasional)
- PTEN (phosphatase and tensin homolog): Proteus-like syndrome (ORPHA:2969, occasional)
- PTH1R (parathyroid hormone 1 receptor): Eiken syndrome (OMIM:600002)
- RMRP (RNA component of mitochondrial RNA processing endoribonuclease): Cartilage-hair hypoplasia (ORPHA:175, very frequent)
- RUNX2 (RUNX family transcription factor 2): Cleidocranial dysplasia (ORPHA:1452, very frequent)
- SEC23A (SEC23 homolog A, COPII component): Craniolenticulosutural dysplasia (ORPHA:50814, very frequent)
- SEC24D (SEC24 homolog D, COPII component): Cole-Carpenter syndrome (ORPHA:2050, very frequent)
- SEMA3A (semaphorin 3A): Kallmann syndrome (ORPHA:478, occasional)
- SF3B4 (splicing factor 3b subunit 4): Nager syndrome (ORPHA:245, very frequent)
- SLC26A2 (solute carrier family 26 member 2): Multiple epiphyseal dysplasia type 4 (ORPHA:93307, very frequent)
- SLC39A13 (solute carrier family 39 member 13): SLC39A13-related spondylodysplastic Ehlers-Danlos syndrome (ORPHA:157965, very frequent)
- SMO (smoothened, frizzled class receptor): congenital hypothalamic hamartoma syndrome (OMIM:241800)
- SOX10 (SRY-box transcription factor 10): Kallmann syndrome (ORPHA:478, occasional)
- SPRY4 (sprouty RTK signaling antagonist 4): Kallmann syndrome (ORPHA:478, occasional)
- TACR3 (tachykinin receptor 3): Kallmann syndrome (ORPHA:478, occasional)
- TCOF1 (treacle ribosome biogenesis factor 1): Treacher-Collins syndrome (ORPHA:861, very frequent)
- TGFB1 (transforming growth factor beta 1): Camurati-Engelmann disease (ORPHA:1328, very frequent)
- TMEM67 (transmembrane protein 67): RHYNS Syndrome (OMIM:602152); RHYNS syndrome (ORPHA:140976, frequent)
- TREM2 (triggering receptor expressed on myeloid cells 2): Nasu-Hakola disease (ORPHA:2770, very frequent)
- TRPV4 (transient receptor potential cation channel subfamily V member 4): Metatropic dysplasia (ORPHA:2635, very frequent)
- TTC21B (tetratricopeptide repeat domain 21B): Jeune syndrome (ORPHA:474, very frequent)
- TYROBP (transmembrane immune signaling adaptor TYROBP): Nasu-Hakola disease (ORPHA:2770, very frequent)
- VPS33A (VPS33A core subunit of CORVET and HOPS complexes): Mucopolysaccharidosis-like syndrome with congenital heart defects and hematopoietic disorders (ORPHA:505248, occasional)
- WDR11 (WD repeat domain 11): Kallmann syndrome (ORPHA:478, occasional)
- WDR19 (WD repeat domain 19): Jeune syndrome (ORPHA:474, very frequent)

Further genes annotated to more specific terms (78):
- COL9A2 (collagen type IX alpha 2 chain)
- EFL1 (elongation factor like GTPase 1)
- STAC3 (SH3 and cysteine rich domain 3)
- PAM16 (presequence translocase associated motor 16)
- XYLT1 (xylosyltransferase 1)
- CCN6 (cellular communication network factor 6)
- CFAP410 (cilia and flagella associated protein 410)
- GEMIN4 (gem nuclear organelle associated protein 4)
- KIF7 (kinesin family member 7)
- HSPA9 (heat shock protein family A (Hsp70) member 9)
- COL9A3 (collagen type IX alpha 3 chain)
- RNU6ATAC (RNA, U6atac small nuclear)
- TRAPPC2 (trafficking protein particle complex subunit 2)
- ACP5 (acid phosphatase 5, tartrate resistant)
- PCYT1A (phosphate cytidylyltransferase 1A, choline)
- TMEM165 (transmembrane protein 165)
- TBXAS1 (thromboxane A synthase 1)
- GPX4 (glutathione peroxidase 4)
- SBDS (SBDS ribosome maturation factor)
- SPRED1 (sprouty related EVH1 domain containing 1)
- LRRC8C (leucine rich repeat containing 8 VRAC subunit C)
- ALG3 (ALG3 alpha-1,3- mannosyltransferase)
- MBTPS1 (membrane bound transcription factor peptidase, site 1)
- TMEM53 (transmembrane protein 53)
- SFRP4 (secreted frizzled related protein 4)
- DDR2 (discoidin domain receptor tyrosine kinase 2)
- NKX3-2 (NK3 homeobox 2)
- COMP (cartilage oligomeric matrix protein)
- RPL10 (ribosomal protein L10)
- AIFM1 (apoptosis inducing factor mitochondria associated 1)
- MATN3 (matrilin 3)
- TRIP11 (thyroid hormone receptor interactor 11)
- LOXL3 (lysyl oxidase like 3)
- POLE (DNA polymerase epsilon, catalytic subunit)
- EXOC6B (exocyst complex component 6B)
- RECQL4 (RecQ like helicase 4)
- UFSP2 (UFM1 specific peptidase 2)
- RSPRY1 (ring finger and SPRY domain containing 1)
- EXTL3 (exostosin like glycosyltransferase 3)
- NPR2 (natriuretic peptide receptor 2)
- CHST3 (carbohydrate sulfotransferase 3)
- LBR (lamin B receptor)
- NMNAT1 (nicotinamide nucleotide adenylyltransferase 1)
- PAPSS2 (3'-phosphoadenosine 5'-phosphosulfate synthase 2)
- ACAN (aggrecan)
- FN1 (fibronectin 1)
- COL9A1 (collagen type IX alpha 1 chain)
- MMP13 (matrix metallopeptidase 13)
- WDR35 (WD repeat domain 35)
- ANAPC1 (anaphase promoting complex subunit 1)
- CANT1 (calcium activated nucleotidase 1)
- SRP54 (signal recognition particle 54)
- DDRGK1 (DDRGK domain containing 1)
- SMARCAL1 (SNF2 related chromatin remodeling annealing helicase 1)
- DPYD (dihydropyrimidine dehydrogenase)
- NANS (N-acetylneuraminate synthase)
- LTBP3 (latent transforming growth factor beta binding protein 3)
- SLC13A1 (solute carrier family 13 member 1)
- POP1 (POP1 ribonuclease P/MRP subunit)
- NF1 (neurofibromin 1)
- LRRK1 (leucine rich repeat kinase 1)
- COL10A1 (collagen type X alpha 1 chain)
- B3GALT6 (beta-1,3-galactosyltransferase 6)
- FLNB (filamin B)
- COL11A1 (collagen type XI alpha 1 chain)
- RNU4ATAC (RNA, U4atac small nuclear)
- LONP1 (lon peptidase 1, mitochondrial)
- CWC27 (CWC27 spliceosome associated cyclophilin)
- DNAJC21 (DnaJ heat shock protein family (Hsp40) member C21)
- IDH1 (isocitrate dehydrogenase (NADP(+)) 1)
- PIK3C2A (phosphatidylinositol-4-phosphate 3-kinase catalytic subunit type 2 alpha)
- COL11A2 (collagen type XI alpha 2 chain)
- CDKN1C (cyclin dependent kinase inhibitor 1C)
- GNS (glucosamine (N-acetyl)-6-sulfatase)
- ARSB (arylsulfatase B)
- HDAC6 (histone deacetylase 6)
- TONSL (tonsoku like, DNA repair protein)
- BGN (biglycan)
